# mesonephric epithelium development

Organism: Homo sapiens
Source: Harmonizome dataset GO Biological Process Annotations 2015
Set type: biological process

The process whose specific outcome is the progression of an epithelium in the mesonephros over time, from its formation to the mature structure. An epithelium is a tissue that covers the internal or external surfaces of an anatomical structure. (Gene Ontology, GO_0072163)

Genes (45):
- ARG2 (arginase 2)
- BDNF (brain derived neurotrophic factor)
- BMP4 (bone morphogenetic protein 4)
- BMP7 (bone morphogenetic protein 7)
- BMPER (BMP binding endothelial regulator)
- CAT (catalase)
- CER1 (cerberus 1, DAN family BMP antagonist)
- CRLF1 (cytokine receptor like factor 1)
- EPCAM (epithelial cell adhesion molecule)
- FGF1 (fibroblast growth factor 1)
- FGFR1 (fibroblast growth factor receptor 1)
- FGFR2 (fibroblast growth factor receptor 2)
- FOXC1 (forkhead box C1)
- FOXC2 (forkhead box C2)
- GDF11 (growth differentiation factor 11)
- LHX1 (LIM homeobox 1)
- NPNT (nephronectin)
- OSR1 (odd-skipped related transcription factor 1)
- PAX2 (paired box 2)
- PKD1 (polycystin 1, transient receptor potential channel interacting)
- PKD2 (polycystin 2, transient receptor potential cation channel)
- RARA (retinoic acid receptor alpha)
- RARB (retinoic acid receptor beta)
- RET (ret proto-oncogene)
- ROBO2 (roundabout guidance receptor 2)
- SALL1 (spalt like transcription factor 1)
- SDC1 (syndecan 1)
- SDC4 (syndecan 4)
- SFRP1 (secreted frizzled related protein 1)
- SIM1 (SIM bHLH transcription factor 1)
- SIX1 (SIX homeobox 1)
- SLIT2 (slit guidance ligand 2)
- SMAD1 (SMAD family member 1)
- SMAD2 (SMAD family member 2)
- SMAD3 (SMAD family member 3)
- SMAD5 (SMAD family member 5)
- SMAD6 (SMAD family member 6)
- SMAD7 (SMAD family member 7)
- SMAD9 (SMAD family member 9)
- SPRY1 (sprouty RTK signaling antagonist 1)
- TCF21 (transcription factor 21)
- TGFB1 (transforming growth factor beta 1)
- TSHZ3 (teashirt zinc finger homeobox 3)
- WNT11 (Wnt family member 11)
- WT1 (WT1 transcription factor)

Link: http://amigo.geneontology.org/amigo/term/GO:0072163
